microRNA set: regulation of centrosome duplication (GO:0010824)
Species: Homo sapiens
Database: miEAA, GO Annotations indirect mature

microRNAs (408):
hsa-let-7b-5p hsa-let-7c-5p hsa-miR-1-3p hsa-miR-10a-5p hsa-miR-10b-5p hsa-miR-1199-5p hsa-miR-1225-3p hsa-miR-1228-5p hsa-miR-1233-3p hsa-miR-1233-5p hsa-miR-1236-3p hsa-miR-124-3p hsa-miR-1247-3p hsa-miR-1256 hsa-miR-125a-5p hsa-miR-125b-5p hsa-miR-126-3p hsa-miR-126-5p hsa-miR-1262 hsa-miR-127-3p hsa-miR-127-5p hsa-miR-1273h-5p hsa-miR-1277-5p hsa-miR-1279 hsa-miR-128-3p
hsa-miR-129-5p hsa-miR-1292-3p hsa-miR-1295b-5p hsa-miR-1296-3p hsa-miR-1305 hsa-miR-132-3p hsa-miR-1323 hsa-miR-133a-3p hsa-miR-133b hsa-miR-134-5p hsa-miR-1343-5p hsa-miR-138-5p hsa-miR-141-5p hsa-miR-142-5p hsa-miR-144-3p hsa-miR-149-3p hsa-miR-149-5p hsa-miR-155-3p hsa-miR-155-5p hsa-miR-15a-5p hsa-miR-15b-5p hsa-miR-16-1-3p hsa-miR-16-5p hsa-miR-181a-5p hsa-miR-181b-5p
hsa-miR-181c-5p hsa-miR-181d-5p hsa-miR-182-5p hsa-miR-1827 hsa-miR-183-3p hsa-miR-186-5p hsa-miR-190a-3p hsa-miR-1910-3p hsa-miR-1912-3p hsa-miR-192-5p hsa-miR-193b-3p hsa-miR-195-5p hsa-miR-199a-5p hsa-miR-199b-5p hsa-miR-19a-3p hsa-miR-19b-3p hsa-miR-200c-3p hsa-miR-204-5p hsa-miR-208a-5p hsa-miR-208b-5p hsa-miR-21-5p hsa-miR-2115-3p hsa-miR-215-5p hsa-miR-216a-3p hsa-miR-216a-5p
hsa-miR-217-5p hsa-miR-22-3p hsa-miR-221-3p hsa-miR-223-3p hsa-miR-223-5p hsa-miR-23a-3p hsa-miR-23b-3p hsa-miR-2467-3p hsa-miR-25-3p hsa-miR-2682-3p hsa-miR-26b-5p hsa-miR-296-3p hsa-miR-29c-3p hsa-miR-3064-5p hsa-miR-3065-3p hsa-miR-30b-3p hsa-miR-30c-1-3p hsa-miR-30c-2-3p hsa-miR-31-3p hsa-miR-31-5p hsa-miR-3118 hsa-miR-3121-3p hsa-miR-3122 hsa-miR-3125 hsa-miR-3144-3p
hsa-miR-3150a-3p hsa-miR-3150b-3p hsa-miR-3164 hsa-miR-3173-3p hsa-miR-3175 hsa-miR-3182 hsa-miR-3190-5p hsa-miR-3192-5p hsa-miR-32-5p hsa-miR-320a-3p hsa-miR-320e hsa-miR-323a-5p hsa-miR-331-3p hsa-miR-335-3p hsa-miR-339-5p hsa-miR-340-5p hsa-miR-34a-3p hsa-miR-34a-5p hsa-miR-34b-3p hsa-miR-34c-3p hsa-miR-3529-3p hsa-miR-3606-5p hsa-miR-3612 hsa-miR-3613-3p hsa-miR-3614-5p
hsa-miR-3617-3p hsa-miR-3622a-3p hsa-miR-3622b-3p hsa-miR-363-3p hsa-miR-3646 hsa-miR-3662 hsa-miR-367-3p hsa-miR-3671 hsa-miR-3675-3p hsa-miR-3678-3p hsa-miR-3681-3p hsa-miR-3689a-3p hsa-miR-3689b-3p hsa-miR-3689c hsa-miR-3689d hsa-miR-3692-3p hsa-miR-371b-5p hsa-miR-373-3p hsa-miR-373-5p hsa-miR-375-3p hsa-miR-377-5p hsa-miR-383-3p hsa-miR-3912-5p hsa-miR-3913-5p hsa-miR-3916
hsa-miR-3924 hsa-miR-3926 hsa-miR-3928-5p hsa-miR-3929 hsa-miR-410-3p hsa-miR-421 hsa-miR-424-5p hsa-miR-4257 hsa-miR-4262 hsa-miR-4300 hsa-miR-4303 hsa-miR-4311 hsa-miR-432-5p hsa-miR-4323 hsa-miR-4421 hsa-miR-4426 hsa-miR-4428 hsa-miR-4433a-3p hsa-miR-4450 hsa-miR-4452 hsa-miR-4468 hsa-miR-4474-5p hsa-miR-4478 hsa-miR-4482-3p hsa-miR-4484
hsa-miR-449a hsa-miR-449b-5p hsa-miR-450a-1-3p hsa-miR-4514 hsa-miR-4521 hsa-miR-455-3p hsa-miR-4645-5p hsa-miR-4647 hsa-miR-4649-3p hsa-miR-4651 hsa-miR-4652-5p hsa-miR-4659a-3p hsa-miR-4659a-5p hsa-miR-4659b-3p hsa-miR-4659b-5p hsa-miR-4662b hsa-miR-4667-5p hsa-miR-4668-3p hsa-miR-4668-5p hsa-miR-4673 hsa-miR-4684-5p hsa-miR-4687-3p hsa-miR-4689 hsa-miR-4692 hsa-miR-4693-3p
hsa-miR-4696 hsa-miR-4697-3p hsa-miR-4698 hsa-miR-4700-3p hsa-miR-4700-5p hsa-miR-4701-3p hsa-miR-4709-5p hsa-miR-4710 hsa-miR-4718 hsa-miR-4722-5p hsa-miR-4727-3p hsa-miR-4728-5p hsa-miR-4756-3p hsa-miR-4762-5p hsa-miR-4768-3p hsa-miR-4768-5p hsa-miR-4776-3p hsa-miR-4778-3p hsa-miR-4784 hsa-miR-4795-3p hsa-miR-485-5p hsa-miR-488-3p hsa-miR-490-3p hsa-miR-493-5p hsa-miR-497-5p
hsa-miR-5000-5p hsa-miR-5002-5p hsa-miR-500a-3p hsa-miR-500b-3p hsa-miR-5011-5p hsa-miR-5094 hsa-miR-510-5p hsa-miR-511-3p hsa-miR-512-5p hsa-miR-5186 hsa-miR-5197-3p hsa-miR-520c-3p hsa-miR-520d-5p hsa-miR-524-5p hsa-miR-526b-5p hsa-miR-541-3p hsa-miR-543 hsa-miR-544b hsa-miR-548aa hsa-miR-548ac hsa-miR-548ae-3p hsa-miR-548ah-3p hsa-miR-548aj-3p hsa-miR-548am-3p hsa-miR-548an
hsa-miR-548ap-3p hsa-miR-548aq-3p hsa-miR-548at-5p hsa-miR-548bb-3p hsa-miR-548d-3p hsa-miR-548h-3p hsa-miR-548j-3p hsa-miR-548m hsa-miR-548o-3p hsa-miR-548s hsa-miR-548t-3p hsa-miR-548x-3p hsa-miR-548z hsa-miR-552-5p hsa-miR-555 hsa-miR-5580-3p hsa-miR-5580-5p hsa-miR-5582-3p hsa-miR-5584-5p hsa-miR-5586-3p hsa-miR-5587-5p hsa-miR-5590-5p hsa-miR-5591-5p hsa-miR-5681a hsa-miR-5699-3p
hsa-miR-5700 hsa-miR-574-5p hsa-miR-586 hsa-miR-589-3p hsa-miR-591 hsa-miR-593-3p hsa-miR-598-3p hsa-miR-605-5p hsa-miR-607 hsa-miR-6075 hsa-miR-6076 hsa-miR-6077 hsa-miR-6086 hsa-miR-6090 hsa-miR-6134 hsa-miR-615-3p hsa-miR-616-5p hsa-miR-617 hsa-miR-625-5p hsa-miR-646 hsa-miR-6499-3p hsa-miR-650 hsa-miR-6500-3p hsa-miR-6502-3p hsa-miR-6504-3p
hsa-miR-6504-5p hsa-miR-6505-3p hsa-miR-6511a-5p hsa-miR-6513-5p hsa-miR-6515-3p hsa-miR-6516-5p hsa-miR-652-3p hsa-miR-654-5p hsa-miR-665 hsa-miR-6726-5p hsa-miR-6730-5p hsa-miR-6732-3p hsa-miR-6736-5p hsa-miR-6740-3p hsa-miR-6746-3p hsa-miR-6748-3p hsa-miR-6748-5p hsa-miR-6751-3p hsa-miR-6758-5p hsa-miR-6760-3p hsa-miR-6763-5p hsa-miR-6765-3p hsa-miR-6768-3p hsa-miR-6769a-5p hsa-miR-6769b-5p
hsa-miR-6778-5p hsa-miR-6779-5p hsa-miR-6780a-3p hsa-miR-6780a-5p hsa-miR-6781-3p hsa-miR-6785-5p hsa-miR-6788-5p hsa-miR-6789-3p hsa-miR-6796-3p hsa-miR-6797-3p hsa-miR-6799-5p hsa-miR-6806-3p hsa-miR-6807-5p hsa-miR-6808-5p hsa-miR-6809-3p hsa-miR-6809-5p hsa-miR-6817-3p hsa-miR-6818-3p hsa-miR-6819-3p hsa-miR-6820-3p hsa-miR-6825-5p hsa-miR-6826-5p hsa-miR-6827-5p hsa-miR-6833-3p hsa-miR-6838-5p
hsa-miR-6849-3p hsa-miR-6851-5p hsa-miR-6856-5p hsa-miR-6858-5p hsa-miR-6859-5p hsa-miR-6867-5p hsa-miR-6873-3p hsa-miR-6877-3p hsa-miR-6880-5p hsa-miR-6881-3p hsa-miR-6883-5p hsa-miR-6884-5p hsa-miR-6888-5p hsa-miR-6891-5p hsa-miR-6893-5p hsa-miR-6894-5p hsa-miR-6895-3p hsa-miR-7106-5p hsa-miR-7110-3p hsa-miR-7111-3p hsa-miR-7151-3p hsa-miR-7152-5p hsa-miR-7154-3p hsa-miR-7160-5p hsa-miR-7162-3p
hsa-miR-759 hsa-miR-760 hsa-miR-765 hsa-miR-766-5p hsa-miR-7847-3p hsa-miR-7850-5p hsa-miR-7851-3p hsa-miR-7854-3p hsa-miR-7974 hsa-miR-7977 hsa-miR-8053 hsa-miR-8064 hsa-miR-8087 hsa-miR-8089 hsa-miR-875-5p hsa-miR-876-3p hsa-miR-877-3p hsa-miR-887-5p hsa-miR-888-5p hsa-miR-889-3p hsa-miR-891b hsa-miR-892c-3p hsa-miR-892c-5p hsa-miR-9-3p hsa-miR-9-5p
hsa-miR-920 hsa-miR-92a-3p hsa-miR-92b-3p hsa-miR-93-3p hsa-miR-93-5p hsa-miR-935 hsa-miR-939-5p hsa-miR-940
